Organism: Homo sapiens
Source: miEAA, miRTarBase mature

microRNAs (1):
hsa-miR-374a-5p

microRNA set: RGS1
